ICD10:G81
Homo sapiens, DISEASES (Jensen lab), knowledge channel; confidence from 1 to 5

Genes annotated directly (2):
- ATP1A3 (ATPase Na+/K+ transporting subunit alpha 3): confidence 5, MedlinePlus
- ATP1A2 (ATPase Na+/K+ transporting subunit alpha 2): confidence 5, MedlinePlus
